# positive regulation of potassium ion export across plasma membrane (GO:1903766)

Organism: Homo sapiens
Source: miEAA, GO Annotations mature

microRNAs (1):
- hsa-miR-21-5p
